Organism: Pseudomonas aeruginosa PAO1
Source: Gene Ontology annotations
Aspect: molecular function
Evidence codes: IEA electronic annotation

Genes annotated directly (1):
- PA4692 (sulfite oxidase subunit YedY): enables, IEA

Further genes annotated to more specific terms (32):
- ahpF (alkyl hydroperoxide reductase)
- ccmG (cytochrome c-type biogenesis protein CcmG)
- cysH (phosphoadenosine phosphosulfate reductase)
- dipZ (thiol:disulfide interchange protein)
- dsbA (thiol:disulfide interchange protein DsbA)
- dsbB1
- dsbB2
- dsbC (thiol:disulfide interchange protein DsbC)
- gor (glutathione reductase)
- grx (glutaredoxin)
- lpd3 (dihydrolipoamide dehydrogenase)
- lpdG (2-oxoglutarate dehydrogenase complex dihydrolipoyl dehydrogenase)
- lpdV (branched-chain alpha-keto acid dehydrogenase complex dihydrolipoyl dehydrogenase)
- msrA (peptide methionine sulfoxide reductase)
- PA0071 (hypothetical protein)
- PA0953 (thioredoxin)
- PA1134 (hypothetical protein)
- PA2345 (hypothetical protein)
- PA2477 (thiol:disulfide interchange protein)
- PA2478 (thiol:disulfide interchange protein DsbD)
- PA2610 (hypothetical protein)
- PA2694 (thioredoxin)
- PA2822 (hypothetical protein)
- PA2827 (methionine sulfoxide reductase B)
- PA3533 (hypothetical protein)
- PA4061 (thioredoxin)
- PA4170 (hypothetical protein)
- pvdO (pyoverdine biosynthesis protein PvdO)
- sth (soluble pyridine nucleotide transhydrogenase)
- trxA (thioredoxin)
- trxB1 (thioredoxin reductase)
- trxB2 (thioredoxin reductase)

GO term: oxidoreductase activity, acting on a sulfur group of donors
Catalysis of an oxidation-reduction (redox) reaction in which a sulfur-containing group acts as a hydrogen or electron donor and reduces a hydrogen or electron acceptor.
Identifier: GO:0016667
Synonyms: oxidoreductase activity, acting on sulphur group of donors
Parent terms: is a oxidoreductase activity
Child terms with annotated genes: adenylyl-sulfate reductase activity (1); disulfide oxidoreductase activity (20); oxidoreductase activity, acting on a sulfur group of donors, NAD(P) as acceptor (11); oxidoreductase activity, acting on a sulfur group of donors, oxygen as acceptor (2); oxidoreductase activity, acting on a sulfur group of donors, disulfide as acceptor (4); oxidoreductase activity, acting on a sulfur group of donors, quinone or similar compound as acceptor (3)
